acetyl-CoA metabolic process
Homo sapiens, Harmonizome dataset GO Biological Process Annotations 2025

The chemical reactions and pathways involving acetyl-CoA, a derivative of coenzyme A in which the sulfhydryl group is acetylated; it is a metabolite derived from several pathways (e.g. glycolysis, fatty acid oxidation, amino-acid catabolism) and is further metabolized by the tricarboxylic acid cycle. It is a key intermediate in lipid and terpenoid biosynthesis. (Gene Ontology, GO_0006084)

Link: http://amigo.geneontology.org/amigo/term/GO:0006084
Set type: biological process
Association: gene-biological process associations from curated gene annotations
Measurement: association by literature curation

Genes (18):
- TDO2 (tryptophan 2,3-dioxygenase)
- HMGCS2 (3-hydroxy-3-methylglutaryl-CoA synthase 2)
- HMGCS1 (3-hydroxy-3-methylglutaryl-CoA synthase 1)
- NUDT8 (nudix hydrolase 8)
- DIP2A (DIP2 acetate--CoA ligase A)
- ACSS1 (acyl-CoA synthetase short chain family member 1)
- ACLY (ATP citrate lyase)
- NUDT7 (nudix hydrolase 7)
- ACACB (acetyl-CoA carboxylase beta)
- MVK (mevalonate kinase)
- MVD (mevalonate diphosphate decarboxylase)
- ACACA (acetyl-CoA carboxylase alpha)
- SOAT1 (sterol O-acyltransferase 1)
- MLYCD (malonyl-CoA decarboxylase)
- ACSS2 (acyl-CoA synthetase short chain family member 2)
- PMVK (phosphomevalonate kinase)
- ACOT12 (acyl-CoA thioesterase 12)
- PPCS (phosphopantothenoylcysteine synthetase)
